# brachydactyly type B1

Organism: Drosophila melanogaster
Source: Alliance of Genome Resources disease annotations
Evidence codes: IEA electronic annotation

A brachydactyly characterized by short middle phalanges, rudimentary or absent terminal phalanges and nail aplasia that has material basis in heterozygous mutation in the ROR2 gene on chromosome 9q22.

Associated genes (1):
- Ror (Ror): implicated via orthology, IEA based on ROR2 (Hsa), Ror2 (Mmu)

Identifier: DOID:0110969
Synonyms: BDB; BDB1; brachydactyly, type B
Parent terms: is a brachydactyly; is a genetic disease
